Disease: Non-Hereditary Clear Cell Renal Cell Carcinoma
Species: Homo sapiens
Database: DisGeNET, all sources
UMLS: C1334978
Class: Neoplastic Process

Score 0.1 to 0.3 (1):
- VHL (von Hippel-Lindau tumor suppressor)

Score below 0.1, mostly text-mined (14):
- HIF1A (hypoxia inducible factor 1 subunit alpha)
- SETD2 (SET domain containing 2, histone lysine methyltransferase)
- BAP1 (BRCA1 associated deubiquitinase 1)
- PBRM1 (polybromo 1)
- VCAN (versican)
- EPAS1 (endothelial PAS domain protein 1)
- EPO (erythropoietin)
- MTOR (mechanistic target of rapamycin kinase)
- PDK3 (pyruvate dehydrogenase kinase 3)
- UTY (ubiquitously transcribed tetratricopeptide repeat containing, Y-linked)
- VEGFA (vascular endothelial growth factor A)
- KDM5D (lysine demethylase 5D)
- STC2 (stanniocalcin 2)
- DDIT4 (DNA damage inducible transcript 4)
